Gene set: MP_DILATED_THIRD_VENTRICLE
Species: Mus musculus
Database: MSigDB 2026.2.Mm, Mammalian Phenotype Ontology
Description: the luminal space of the third ventricle is increased in volume or area, usually with an increase in contained fluid, in the narrow cleft inferior to the corpus callosum, within the diencephalon, between the paired thalami; its floor is formed by the hypothalamus, its anterior wall by the lamina terminalis, and its roof by ependyma; it communicates with the fourth ventricle by the cerebral aqueduct, and with the lateral ventricles by the interventricular foramina
Exact source: MP:0000827

Members (35):
Rnd3, Mboat7, E2f5, Cfap43, Nme7, Ccdc39, Chd7, Gmnc, Nfia, Nek1, Dhcr7, Ulk4, Spag6l, Hsf2, Dscam, Pfdn5, Nfix, Hsf1, Emx2, Ncoa6, Pkd1, Myh10, Kif6, Mcidas, Zic5,
Ophn1, Cep55, Dpcd, Msx1, Naa10, Celsr2, Col18a1, Ncor1, Fzd3, Napa
